Organism: Macaca mulatta
Source: Gene Ontology annotations
Aspect: biological process
Evidence codes: IBA biological aspect of ancestor; IEA electronic annotation

Genes annotated directly (2):
- SLC14A1 (solute carrier family 14 member 1): involved in, IEA; IBA
- SLC14A2 (solute carrier family 14 member 2): involved in, IBA; IEA

Genes annotated directly: involved in, IEA (4):
AQP10, AQP3, AQP7, AQP9

GO term: urea transmembrane transport
The process in which urea, the water-soluble compound H2N-CO-NH2, is transported from one side of a membrane to the other by means of some agent such as a transporter or pore.
Identifier: GO:0071918
Synonyms: urea membrane transport
Parent terms: is a urea transport; is a transmembrane transport
